Organism: Canis lupus familiaris
Source: Gene Ontology annotations
Aspect: biological process
Evidence codes: IBA biological aspect of ancestor; IEA electronic annotation

Genes annotated directly (2):
- SNF8 (SNF8 subunit of ESCRT-II): involved in, IEA
- VPS36 (vacuolar protein sorting 36 homolog): involved in, IEA

Genes annotated directly: involved in, IBA; IEA (4):
- VPS25 (vacuolar protein sorting 25 homolog)
- STAM (signal transducing adaptor molecule)
- PTPN23 (protein tyrosine phosphatase non-receptor type 23)
- VPS28 (VPS28 subunit of ESCRT-I)

GO term: protein transport to vacuole involved in ubiquitin-dependent protein catabolic process via the multivesicular body sorting pathway
The process of directing proteins towards the vacuole that contributes to protein catabolism via the multivesicular body (MVB) pathway.
Identifier: GO:0043328
Synonyms: protein targeting to vacuole during ubiquitin-dependent protein breakdown via the MVB pathway; protein targeting to vacuole during ubiquitin-dependent protein degradation via the MVB pathway; protein vacuolar targeting during ubiquitin-dependent protein catabolic process via the MVB pathway; protein vacuolar targeting during ubiquitin-dependent protein catabolism via the MVB pathway; protein-vacuolar targeting during ubiquitin-dependent protein breakdown via the MVB pathway; protein-vacuolar targeting during ubiquitin-dependent protein degradation via the MVB pathway
Parent terms: is a intracellular protein transport; is a late endosome to vacuole transport via multivesicular body sorting pathway; is a protein localization to vacuole; is a establishment of protein localization to vacuole; part of ubiquitin-dependent protein catabolic process via the multivesicular body sorting pathway
